Organism: Rattus norvegicus
Source: miRDB v6.0
Method: targets predicted by MirTarget, scored from 50 to 100; a score above 80 is most likely real

Predicted targets, score 80 to 90 (74):
- Sgcb (sarcoglycan, beta)
- Zfp819 (zinc finger protein 819)
- Ube2d1 (ubiquitin-conjugating enzyme E2D 1)
- Chuk (component of inhibitor of nuclear factor kappa B kinase complex)
- Gap43 (growth associated protein 43)
- Ppp6r1 (protein phosphatase 6, regulatory subunit 1)
- Slco4a1 (solute carrier organic anion transporter family, member 4a1)
- Ppp1r9b (protein phosphatase 1, regulatory subunit 9B)
- Ahrr (aryl-hydrocarbon receptor repressor)
- Ltbp1 (latent transforming growth factor beta binding protein 1)
- Prickle2 (prickle planar cell polarity protein 2)
- Tnpo1 (transportin 1)
- Gtf2h1 (general transcription factor IIH subunit 1)
- Arhgef37 (Rho guanine nucleotide exchange factor 37)
- Aftph (aftiphilin)
- Pgm2l1 (phosphoglucomutase 2-like 1)
- Rfc1 (replication factor C subunit 1)
- Smurf2 (SMAD specific E3 ubiquitin protein ligase 2)
- Usp32 (ubiquitin specific peptidase 32)
- Mmd (monocyte to macrophage differentiation-associated)
- Atp7a (ATPase copper transporting alpha)
- Tbl1xr1 (TBL1X/Y related 1)
- Slc24a3 (solute carrier family 24 member 3)
- Csf1 (colony stimulating factor 1)
- Marchf2 (membrane associated ring-CH-type finger 2)
- Gpm6a (glycoprotein m6a)
- Xpo4 (exportin 4)
- Bmp3 (bone morphogenetic protein 3)
- Tbp (TATA box binding protein)
- Nrarp (Notch-regulated ankyrin repeat protein)
- St8sia3 (ST8 alpha-N-acetyl-neuraminide alpha-2,8-sialyltransferase 3)
- Cxcl13 (C-X-C motif chemokine ligand 13)
- Fmr1 (fragile X messenger ribonucleoprotein 1)
- Ppp1r10 (protein phosphatase 1, regulatory subunit 10)
- Col2a1 (collagen type II alpha 1 chain)
- Pou3f2 (POU class 3 homeobox 2)
- Cand1 (cullin-associated and neddylation-dissociated 1)
- Ube2d3 (ubiquitin-conjugating enzyme E2D 3)
- Helz2 (helicase with zinc finger 2)
- Rbm24 (RNA binding motif protein 24)
- Stard13 (StAR-related lipid transfer domain containing 13)
- Prkcz (protein kinase C, zeta)
- Lgalsl (galectin-like)
- Dcp2 (decapping mRNA 2)
- S1pr1 (sphingosine-1-phosphate receptor 1)
- Hmg20a (high mobility group 20A)
- Tmem266 (transmembrane protein 266)
- Coro6 (coronin 6)
- Trak1 (trafficking kinesin protein 1)
- Rph3al (rabphilin 3A-like (without C2 domains))
- Rpe65 (retinoid isomerohydrolase RPE65)
- Kdelr2 (KDEL endoplasmic reticulum protein retention receptor 2)
- Nsd2 (nuclear receptor binding SET domain protein 2)
- Ccdc71 (coiled-coil domain containing 71)
- Gpr180 (G protein-coupled receptor 180)
- Rab34 (RAB34, member RAS oncogene family)
- Mtmr10 (myotubularin related protein 10)
- Bach2 (BACH transcriptional regulator 2)
- Synj1 (synaptojanin 1)
- Stam (signal transducing adaptor molecule)
- Cdkn1b (cyclin-dependent kinase inhibitor 1B)
- Fcho2 (FCH and mu domain containing endocytic adaptor 2)
- Macir (macrophage immunometabolism regulator)
- Cckbr (cholecystokinin B receptor)
- Slc36a4 (solute carrier family 36 member 4)
- Inhbb (inhibin subunit beta B)
- Rgma (repulsive guidance molecule BMP co-receptor a)
- Cox18 (cytochrome c oxidase assembly factor COX18)
- Esrrg (estrogen-related receptor gamma)
- Arhgap21 (Rho GTPase activating protein 21)
- Snx27 (sorting nexin 27)
- Dgcr8 (DGCR8 microprocessor complex subunit)
- Mllt10 (MLLT10, histone lysine methyltransferase DOT1L cofactor)
- Ing2 (inhibitor of growth family, member 2)

Predicted targets, score 90 to 100 (52):
- Adamts15 (ADAM metallopeptidase with thrombospondin type 1 motif, 15)
- Epn2 (epsin 2)
- Ino80 (INO80 complex ATPase subunit)
- Errfi1 (ERBB receptor feedback inhibitor 1)
- Canx (calnexin)
- Cabp7 (calcium binding protein 7)
- Snn (stannin)
- Mettl15 (methyltransferase 15, mitochondrial 12S rRNA N4-cytidine)
- Zfyve26 (zinc finger FYVE-type containing 26)
- Usp33 (ubiquitin specific peptidase 33)
- Kiaa0232 (KIAA0232 homolog)
- Mdfic (MyoD family inhibitor domain containing)
- Arl6ip1 (ARL6 interacting reticulophagy regulator 1)
- Neurl4 (neuralized E3 ubiquitin protein ligase 4)
- Elavl4 (ELAV like RNA binding protein 4)
- Ucp3 (uncoupling protein 3)
- Cdk19 (cyclin-dependent kinase 19)
- Npepl1 (aminopeptidase-like 1)
- Tgfa (transforming growth factor alpha)
- Bicc1 (BicC family RNA binding protein 1)
- Phf3 (PHD finger protein 3)
- Slc24a2 (solute carrier family 24 member 2)
- Yipf1 (Yip1 domain family, member 1)
- Sik1 (salt-inducible kinase 1)
- Map3k9 (mitogen-activated protein kinase kinase kinase 9)
- Sms (spermine synthase)
- Jph3 (junctophilin 3)
- Gadd45a (growth arrest and DNA-damage-inducible, alpha)
- B4galt5 (beta-1,4-galactosyltransferase 5)
- Meox2 (mesenchyme homeobox 2)
- Mmp15 (matrix metallopeptidase 15)
- Kat7 (lysine acetyltransferase 7)
- C7h8orf82 (similar to human chromosome 8 open reading frame 82)
- Plaa (phospholipase A2, activating protein)
- Sos2 (SOS Ras/Rho guanine nucleotide exchange factor 2)
- Ube3b (ubiquitin protein ligase E3B)
- Nptx1 (neuronal pentraxin 1)
- Col4a1 (collagen type IV alpha 1 chain)
- Arfip1 (ARF interacting protein 1)
- Bcl2l11 (Bcl2-like 11)
- Cds1 (CDP-diacylglycerol synthase 1)
- Ywhab (tyrosine 3-monooxygenase/tryptophan 5-monooxygenase activation protein, beta)
- Cnih4 (cornichon family member 4)
- C1galt1 (core 1 synthase, glycoprotein-N-acetylgalactosamine 3-beta-galactosyltransferase, 1)
- Tmem54 (transmembrane protein 54)
- Nptn (neuroplastin)
- Tnrc6a (trinucleotide repeat containing adaptor 6A)
- Rnf38 (ring finger protein 38)
- Rem2 (RRAD and GEM like GTPase 2)
- Wdr20 (WD repeat domain 20)
- Ncoa1 (nuclear receptor coactivator 1)
- Ralbp1 (ralA binding protein 1)

microRNA: rno-miR-148a-3p
